negative regulation of intestinal cholesterol absorption
Rattus norvegicus, Gene Ontology annotations

Any process that stops, prevents, or reduces the frequency, rate or extent of uptake of cholesterol into the blood by absorption from the intestine.

Identifier: GO:0045796
Synonyms: down regulation of cholesterol absorption; down-regulation of cholesterol absorption; downregulation of cholesterol absorption
Parent terms: is a regulation of intestinal cholesterol absorption; is a negative regulation of intestinal lipid absorption
Regulates: negatively regulates intestinal cholesterol absorption
Aspect: biological process
Evidence codes: IEA electronic annotation; ISO sequence orthology

Genes annotated directly (2):
- Abcg5 (ATP binding cassette subfamily G member 5): involved in, IEA; ISO
- Abcg8 (ATP binding cassette subfamily G member 8): involved in, IEA; ISO
